# PMC6547541-13059 2019 1713 MOESM2 ESM.xlsx-Deg DN-Unnamed 28

Organism: Homo sapiens
Source: Enrichr library Rummagene signatures
Set type: gene sets mined from supplementary tables of open-access papers
Resource: https://rummagene.com/

Labelled down (28):
HSF1, IRF7, JUN, MN1, MYBBP1A, NPAS2, OTX1, PIM1, PINK1, PLA2G1B, POFUT1, POLR2H, PRDM16, PSMB10, PSMD3, RAF1, RBPJ, RFX5, SALL2, SLC9A1, SMARCD2, TOB2, TRIB1, ZBTB16, ZBTB7A,
ZFHX3, ZMIZ2, ZNF444

Study: PMC6547541
